# interleukin-8-mediated signaling pathway (GO:0038112)

Organism: Homo sapiens
Source: miEAA, GO Annotations indirect mature

microRNAs (17):
hsa-miR-1306-3p, hsa-miR-22-3p, hsa-miR-29a-5p, hsa-miR-3187-3p, hsa-miR-3194-5p, hsa-miR-335-5p, hsa-miR-411-5p, hsa-miR-4293, hsa-miR-4435, hsa-miR-4524b-3p, hsa-miR-4701-5p, hsa-miR-548s, hsa-miR-588, hsa-miR-6802-3p, hsa-miR-6823-5p, hsa-miR-6832-5p, hsa-miR-6849-3p
